autosomal recessive intellectual developmental disorder 47
Xenopus tropicalis, Alliance of Genome Resources disease annotations

An autosomal recessive intellectual developmental disorder that has material basis in homozygous mutation in the FMN2 gene on chromosome 1q43.

Identifier: DOID:0081211
Synonyms: INTELLECTUAL DISABILITY, AUTOSOMAL RECESSIVE 47; Mental Retardation, Autosomal Recessive 47; MRT47
Parent terms: is a autosomal recessive intellectual developmental disorder
Evidence codes: IEA electronic annotation

Associated genes (1):
- fmn2 (formin 2): implicated via orthology, IEA based on FMN2 (Hsa)
